GO term: thiamine triphosphate phosphatase activity
Species: Xenopus laevis
Database: Gene Ontology annotations
Description: Catalysis of the reaction: H2O + thiamine triphosphate = thiamine diphosphate + H+ + phosphate.
Identifier: GO:0050333
Parent terms: is a pyrophosphatase activity
Aspect: molecular function
Evidence codes: IEA electronic annotation

Genes annotated directly (2):
- thtpa.S (thiamine triphosphatase S homeolog): enables, IEA
- thtpa.L (thiamine triphosphatase L homeolog): enables, IEA
